Organism: Homo sapiens
Source: singleCellBase
Tissue: Blood

Markers, PMID 32573488 (1):
- CD27 (CD27 molecule)

Markers, PMID 32573488 (1):
MME

Markers, PMID 28091601 (1):
- CD79A (CD79a molecule)

Markers, PMID 28854175 (2):
- MS4A1 (membrane spanning 4-domains A1)
- CD19 (CD19 molecule)

Markers, PMID 29361178 (2):
CD37, CD79A

Markers, PMID 29747686 (1):
CD19

Markers, PMID 29921301 (6):
- CD19 (CD19 molecule)
- CD40 (CD40 molecule)
- IL4R (interleukin 4 receptor)
- IL7R (interleukin 7 receptor)
- MME (membrane metalloendopeptidase)
- MS4A1 (membrane spanning 4-domains A1)

Markers, PMID 29921301 (7):
- CD19 (CD19 molecule)
- CD24 (CD24 molecule)
- CD34 (CD34 molecule)
- CD38 (CD38 molecule)
- IL7R (interleukin 7 receptor)
- MME (membrane metalloendopeptidase)
- MS4A1 (membrane spanning 4-domains A1)

Markers, PMID 29921301 (7):
MS4A1, CD40, IL4R, CD34, MME, CD19, IL7R

Markers, PMID 29921301 (5):
CD19 CD34 IGLL5 MME MS4A1

Markers, PMID 29921301 (1):
MS4A1

Markers, PMID 30016977 (3):
CD79A, CD79B, MS4A1

Markers, PMID 30068984 (30):
HLA-DQB1, RPSA, CD37, HLA-DPB1, RPS7, EEF1B2, MS4A1, RPS25, LTB, BTG1, HLA-DRB1, RPS21, CD74, RPL5, RPL3, HLA-DQA1, CD79A, RPL10A, CD52, HLA-DMA, HLA-DRB5, HLA-DPA1, CD79B, NPM1, HLA-DRA,
RPL18, RPL14, PTPRCAP, RPS5, BANK1

Markers, PMID 30250229 (1):
- MS4A1 (membrane spanning 4-domains A1)

Markers, PMID 30564855 (6):
- CD19 (CD19 molecule)
- HLA-DRB1 (major histocompatibility complex, class II, DR beta 1)
- CD79A (CD79a molecule)
- CD86 (CD86 molecule)
- CD40 (CD40 molecule)
- MS4A1 (membrane spanning 4-domains A1)

Markers, PMID 30692607 (1):
CD19

Markers, PMID 30810468 (2):
CD19 CD79A

Markers, PMID 30890702 (3):
- CD19 (CD19 molecule)
- CD21low
- CD38low

Markers, PMID 31022373 (1):
- MS4A1 (membrane spanning 4-domains A1)

Markers, PMID 31118283 (3):
- CD19 (CD19 molecule)
- CD79A (CD79a molecule)
- CD79B (CD79b molecule)

Markers, PMID 31118283 (3):
- CD79B (CD79b molecule)
- CD19 (CD19 molecule)
- CD79A (CD79a molecule)

Markers, PMID 31413257 (2):
CD19, CD79A

Markers, PMID 31235509 (3):
- CD79A (CD79a molecule)
- CD79B (CD79b molecule)
- PAX5 (paired box 5)

Markers, PMID 31235509 (3):
CD27, CD79A, CD79B

Markers, PMID 31235509 (3):
- PRMD1
- CD79A (CD79a molecule)
- CD79B (CD79b molecule)

Markers, PMID 31235509 (3):
CD38, CD79B, CD79A

Markers, PMID 31235509 (3):
- CD79B (CD79b molecule)
- CD79A (CD79a molecule)
- CD19 (CD19 molecule)

Markers, PMID 31235963 (2):
CD79A, MS4A1

Markers, PMID 31235963 (2):
- CD79A (CD79a molecule)
- MS4A1 (membrane spanning 4-domains A1)

Markers, PMID 31311800 (5):
CD79A, CD79B, HLA-DRA, IGLL5, MS4A1

Markers, PMID 31316748 (1):
MS4A1

Markers, PMID 31332193 (3):
- CD79A (CD79a molecule)
- CD79B (CD79b molecule)
- MS4A1 (membrane spanning 4-domains A1)

Markers, PMID 31345789 (1):
- CD19 (CD19 molecule)

Markers, PMID 31405383 (1):
CD19

Markers, PMID 31474370 (4):
BNAK1, CD22, CD79B, MS4A1

Markers, PMID 31474370 (4):
BNAK1, CD22, CD79B, MS4A1

Markers, PMID 31484734 (3):
CD72, CD19, CD24

Markers, PMID 31610612 (6):
- MS4A1 (membrane spanning 4-domains A1)
- CD79B (CD79b molecule)
- CD19 (CD19 molecule)
- CD22 (CD22 molecule)
- CD5 (CD5 molecule)
- CD79A (CD79a molecule)

Markers, PMID 31630146 (3):
- CD79B (CD79b molecule)
- CD79A (CD79a molecule)
- CD19 (CD19 molecule)

Markers, PMID 31697810 (5):
- VPREB1 (V-set pre-B cell surrogate light chain 1)
- VPREB3 (V-set pre-B cell surrogate light chain 3)
- CD79B (CD79b molecule)
- EBF1 (EBF transcription factor 1)
- CD79A (CD79a molecule)

Markers, PMID 31719197 (2):
- MS4A1 (membrane spanning 4-domains A1)
- CD19 (CD19 molecule)

Markers, PMID 31739806 (1):
MS4A1

Markers, PMID 31792411 (1):
- CD19 (CD19 molecule)

Markers, PMID 31794001 (1):
CD19

Markers, PMID 31827280 (1):
- CD19 (CD19 molecule)

Markers, PMID 31839985 (3):
- CD19 (CD19 molecule)
- CD27 (CD27 molecule)
- CD38 (CD38 molecule)

Markers, PMID 31839985 (2):
- CD19 (CD19 molecule)
- CD38 (CD38 molecule)

Markers, PMID 31857391 (1):
CD19

Markers, PMID 31966074 (10):
- CD74 (CD74 molecule)
- CD79A (CD79a molecule)
- CD79B (CD79b molecule)
- HLA-DQA1 (major histocompatibility complex, class II, DQ alpha 1)
- HLA-DQB1 (major histocompatibility complex, class II, DQ beta 1)
- HLA-DRA (major histocompatibility complex, class II, DR alpha)
- IGHM (immunoglobulin heavy constant mu)
- LINC00926 (long independently transcribed non-coding RNA 926)
- MS4A1 (membrane spanning 4-domains A1)
- TCL1A (TCL1 family AKT coactivator A)

Markers, PMID 31968262 (5):
CD19, IGHD, IGHM, MS4A1, TCL1A

Markers, PMID 31968262 (3):
CD27 MS4A1 CD19

Markers, PMID 31968262 (4):
MS4A1 CD19 CD86 AICDA

Markers, PMID 32023469 (2):
MS4A1, CD19

Markers, PMID 32023469 (2):
CD19 MS4A1

Markers, PMID 32034137 (5):
LINC00926, CD79A, MS4A1, IGHD, BANK1

Markers, PMID 32034137 (5):
- BANK1 (B cell scaffold protein with ankyrin repeats 1)
- CD79A (CD79a molecule)
- IGHD (immunoglobulin heavy constant delta)
- LINC00926 (long independently transcribed non-coding RNA 926)
- MS4A1 (membrane spanning 4-domains A1)

Markers, PMID 32042039 (4):
- CD27 (CD27 molecule)
- IGD
- IGHE (immunoglobulin heavy constant epsilon)
- IGHG2 (immunoglobulin heavy constant gamma 2 (G2m marker))

Markers, PMID 32042039 (2):
- IGD
- CD27 (CD27 molecule)

Markers, PMID 32042039 (1):
- IGLL1 (immunoglobulin lambda like polypeptide 1)

Markers, PMID 32070398 (3):
- CD19 (CD19 molecule)
- CD45RA
- HLA-DR

Markers, PMID 32070398 (3):
CD19 CD45RA HLA-DR

Markers, PMID 32094169 (1):
- MS4A1 (membrane spanning 4-domains A1)

Markers, PMID 32103029 (5):
- BLNK (B cell linker)
- CD19 (CD19 molecule)
- CD79A (CD79a molecule)
- CD79B (CD79b molecule)
- MS4A1 (membrane spanning 4-domains A1)

Markers, PMID 32251450 (2):
- CCR2 (C-C motif chemokine receptor 2)
- LY86 (lymphocyte antigen 86)

Markers, PMID 32315970 (11):
BTG1 CD69 CD72 CDD19 CXCR4 DUSP1 FCER2 FOS IL4R TCL1A TUBA1A

Markers, PMID 32315970 (11):
- COTL1 (coactosin like F-actin binding protein 1)
- CDD19
- BANK1 (B cell scaffold protein with ankyrin repeats 1)
- MS4A11
- HLA-DPB11
- BLK (BLK proto-oncogene, Src family tyrosine kinase)
- GPR183 (G protein-coupled receptor 183)
- CD82 (CD82 molecule)
- SCIMP (SLP adaptor and CSK interacting membrane protein)
- LTB1
- AIM2 (absent in melanoma 2)

Markers, PMID 32315970 (11):
MZB1, JCHAIN, SEC11C, PPIB, TXNDC5, CDD19, IFI27, XBP1, ITM2C, HSP90B1, CD38

Markers, PMID 32315970 (11):
MANF1, UBE2C, STMN1, RRM2, TYMS, CDD19, SMC4, HMGB2, MKI67, H2AZ1, PTTG1

Markers, PMID 32366930 (5):
- CD22 (CD22 molecule)
- CD79A (CD79a molecule)
- FCRL1 (Fc receptor like 1)
- PAX5 (paired box 5)
- SERPINE1 (serpin family E member 1)

Markers, PMID 32377375 (1):
- CD19 (CD19 molecule)

Markers, PMID 32402279 (2):
- CD79A (CD79a molecule)
- MS4A1 (membrane spanning 4-domains A1)

Markers, PMID 32402279 (4):
- CD22 (CD22 molecule)
- CD79A (CD79a molecule)
- FCER2 (Fc epsilon receptor II)
- MS4A1 (membrane spanning 4-domains A1)

Markers, PMID 32415257 (1):
CD79A

Markers, PMID 32415749 (3):
- CD79A (CD79a molecule)
- HLA-DQA1 (major histocompatibility complex, class II, DQ alpha 1)
- MS4A1 (membrane spanning 4-domains A1)

Markers, PMID 32415749 (4):
IGHD, CD79A, MS4A1, HLA-DQA1

Markers, PMID 32470390 (2):
- CD19 (CD19 molecule)
- MME (membrane metalloendopeptidase)

Markers, PMID 32554932 (10):
CD74 CD79A HLA-DPB1 HLA-DQB1 HLA-DRA HLA-DRB1 IGHA1 IGHM IGKC IGLC2

Markers, PMID 32650816 (1):
MS4A1

Markers, PMID 32692727 (10):
IGLC7 H1-2 TCL1B GAN15 HSP4 IGLC6 FOS JUN GADD45B VPREB1

Markers, PMID 32692727 (4):
- IGHD (immunoglobulin heavy constant delta)
- IGHG1 (immunoglobulin heavy constant gamma 1 (G1m marker))
- IGLC3 (immunoglobulin lambda constant 3 (Kern-Oz+ marker))
- VPREB3 (V-set pre-B cell surrogate light chain 3)

Markers, PMID 32707001 (2):
LINC00926, MS4A1

Markers, PMID 32723919 (2):
CD19, CD79A

Markers, PMID 32747558 (3):
- CD79B (CD79b molecule)
- ZCCHC7 (zinc finger CCHC-type containing 7)
- CD79A (CD79a molecule)

Markers, PMID 32747814 (2):
CD79A, MS4A1

Markers, PMID 32764665 (4):
- CCR7 (C-C motif chemokine receptor 7)
- CD38 (CD38 molecule)
- CD79A (CD79a molecule)
- PTPRC (protein tyrosine phosphatase receptor type C)

Markers, PMID 32788748 (1):
- MS4A1 (membrane spanning 4-domains A1)

Markers, PMID 32810439 (5):
- IGH4-34
- IGHG1 (immunoglobulin heavy constant gamma 1 (G1m marker))
- IGLV3-19 (immunoglobulin lambda variable 3-19)
- JCHAIN (joining chain of multimeric IgA and IgM)
- IGHA1 (immunoglobulin heavy constant alpha 1)

Markers, PMID 32822091 (2):
CD19 MS4A1

Markers, PMID 32841218 (2):
CD19, MS4A1

Markers, PMID 32978242 (2):
- CCR7 (C-C motif chemokine receptor 7)
- IGKC (immunoglobulin kappa constant)

Markers, PMID 33028979 (4):
CD19, CD27, CD40LG, IgD

Markers, PMID 33028979 (3):
CD19 CD27 CD38

Markers, PMID 33028979 (5):
- CD19 (CD19 molecule)
- CXCR3 (C-X-C motif chemokine receptor 3)
- CXCR4 (C-X-C motif chemokine receptor 4)
- CXCR5 (C-X-C motif chemokine receptor 5)
- SELL (selectin L)

Markers, PMID 33028979 (2):
CD19 CD24

Markers, PMID 33028979 (7):
- CD19 (CD19 molecule)
- CD40 (CD40 molecule)
- CD69 (CD69 molecule)
- CD86 (CD86 molecule)
- FCER2 (Fc epsilon receptor II)
- HLA-DR
- PD-1

Markers, PMID 33028979 (3):
ITGAX, IgD, CD19

Markers, PMID 33028979 (3):
CD19 ITGAX CR2

Markers, PMID 33155517 (3):
MS4A1, CD79B, CD79A

Markers, PMID 33171100 (4):
FCER2, FCRL5, ITGAX, SLAMF7

Markers, PMID 33208941 (2):
MS4A1, ID3

Markers, PMID 33208941 (4):
- XBP1 (X-box binding protein 1)
- CD38 (CD38 molecule)
- MZB1 (marginal zone B and B1 cell specific protein)
- PRDM1 (PR/SET domain 1)

Markers, PMID 33208941 (5):
- MME (membrane metalloendopeptidase)
- ID3 (inhibitor of DNA binding 3)
- AICDA (activation induced cytidine deaminase)
- TCL1A (TCL1 family AKT coactivator A)
- MS4A1 (membrane spanning 4-domains A1)

Markers, PMID 33248817 (3):
- CD79B (CD79b molecule)
- CD19 (CD19 molecule)
- CD79A (CD79a molecule)

Markers, PMID 33270695 (1):
MS4A1

Cell type: B cells, Blood
Subtypes: Memory B cells; Transitional B cells; Immature B cells; Pre-pro B cells; Pre B cells; Non-dividing Pre B cells; B cells/plasmablasts; Cluster1 (native B); Cluster2 (plasmablast); Cluster3 (memory B); Cluster4; Cluster5; B cell progenitors; Naive B cells; MS4A1_positive B cells; Activated memory B ce
Papers: Single-cell repertoire tracing identifies rituximab-resistant B cells during myasthenia gravis relapses | Massively parallel digital transcriptional profiling of single cells | Multiplexed quantification of proteins and transcripts in single cells | dropClust:efficient clustering of ultra-large scRNA-seq data | GiniClust2:a cluster-aware, weighted ensemble clustering method for cell-type detection
